Organism: Canis lupus familiaris
Source: Gene Ontology annotations
Aspect: biological process
Evidence codes: IBA biological aspect of ancestor; IEA electronic annotation

Genes annotated directly (1):
- FHDC1 (FH2 domain containing 1): involved in, IBA

Genes annotated directly: involved in, IEA (13):
AIF1, ARPC2, ARPC4, LMOD2, MSRB1, MSRB2, PSTPIP1, PSTPIP2, SPIRE1, SPIRE2, TTC17, VIL1, WAS

Genes annotated directly: involved in, IBA; IEA (10):
A0A8I3NK35, A0A8I3PV60, CATIP, COBL, DIAPH1, DIAPH2, DIAPH3, FAM107A, WASHC3, WASHC5

GO term: actin filament polymerization
Assembly of actin filaments by the addition of actin monomers to a filament.
Identifier: GO:0030041
Synonyms: actin polymerization
Parent terms: is a actin polymerization or depolymerization; is a protein polymerization
